Organism: Homo sapiens
Source: Enrichr library Rare Diseases AutoRIF ARCHS4 Predictions
Set type: genes associated with a disease
Resource: https://amp.pharm.mssm.edu/geneshot/

Genes (200):
ABCC4, ABLIM3, ACRBP, ACTN1, ACTN4, AKAP19, ALOX12, ANO6, AQP10, ARHGAP18, ARHGAP6, BCL2L1, BEND2, BMP6, CABP5, CAPN1, CAVIN2, CD151, CD226, CERS2, CETP, CFAP161, CLEC1B, CMTM5, CPNE5,
CTD-3214H19.16, CTDSPL, CTSA, CXCR2P1, CYB5R3, DAB2, DAPP1, DDX11L1, DDX11L10, DDX11L16, DDX11L2, DDX11L9, E2F6P4, EHD1, EHD3, ELOVL7, ENDOD1, ENKUR, ESAM, F13A1, FAXDC2, FERMT3, FLII, FO538757.2, FRMD3,
FURIN, GAS2L1, GFI1B, GGTA1P, GLYATL1P1, GNG11, GP1BA, GP6, GP9, GPR55, GPX1, GRAP2, GSTA6P, H2AC6, H3C10, HGD, HSD17B3, IKBKG, ILK, INF2, ITGA2B, ITGB3, ITGB5, KIF28P, KIF2A,
LAMP1, LEPROT, LGALS12, LIMS1, LRRC32, LSMEM1, LY6G6E, LY6G6F, MAP3K7CL, MAPKAPK2, MARCHF2, MAX, MFAP3L, MFSD1, MGAT4B, MGLL, MINDY1, MIR1199, MLH3, MMD, MOB3C, MPIG6B, MPP1, MTPN, MYL9,
MYLK, MYO1C, NAT8B, NCBP2L, NCOA4, NDST1, NOMO2, NT5C3A, NUCB1, OST4, P2RY12, PACSIN2, PCGF5, PDE6H, PDGFB, PDLIM1, PDZK1IP1, PEAR1, PF4, PF4V1, PGRMC1, PKHD1L1, PPBP, PPBPP2, PRKAR2B,
PROS1, PSTPIP2, PTCRA, PTGS1, PTP4A2P2, PTPN12, PTPN18, RAB27B, RAB31, RAB32, RGS10, RGS18, RNF11, RP11-1180F24.1, RP11-142C4.4, RP11-142C4.5, RP11-578F21.9, RPL23AP7, RRBP1, RRM2P3, RSU1, RUFY1, SCFD2, SCGB1C1, SCGB1C2,
SELP, SH3BGRL2, SKAP2, SLC10A3, SLC40A1, SLFN14, SMIM3, SMIM5, SMOX, SNN, SPHK1, SPOCD1, SPSB1, SPX, SRC, STK40, STOM, STX11, STXBP2, TAGLN2, THEM5, TJP2, TLN1, TLR5, TMBIM1,
TMEM140, TMEM40, TNFSF4, TNIP1, TPM4, TRBV7-4, TRBV7-5, TREML1, TRIM40, TRIP10, TSPAN33, TSPAN9, TUBA4A, TUBA8, TUBB1, UBL4A, USP12, VCL, VSIG2, WBP2, WDR1, WHAMMP2, XK, XXBAC-BPG32J3.20, ZNF185

Set: Pseudo-Von Willebrand disease
